Organism: Homo sapiens
Source: Enrichr library Rummagene transcription factors
Set type: gene sets mined from supplementary tables of open-access papers
Resource: https://rummagene.com/

Genes (42):
ADNP2 ATP6V1G2 BAIAP2 BRD2 CAPNS1 CDK11A CDK11B COL1A1 COPS6 COQ10A CS ELOF1 FTH1 FUS GNAS GOLGA2 GTF3C5 GUCA1B HMGB2 HMGB3 HSPA1B ID4 KCNMA1 KRT10 MAST4
MBD2 NUCLEOLIN PPP4C PRKCSH PTMA PTMS RANGAP1 RASSF8 RTN4 SLC29A1 SRRM2 TMSB10 TP53I13 TUBA1C TUBB TWIST1 TXNDC5

Set: PMC4868685-oncotarget-07-5273-s003.xlsx-KPD-Unnamed 3 PAX4
Study: PMC4868685
